# STO1

Organism: Saccharomyces cerevisiae
Source: YeastEnrichr library PPI Hubs BioGRID 2018
Set type: interaction partners of the named gene

Genes (104):
PUF3 MSH4 MEX67 KAP95 SUA7 SCP160 CMR1 NAB2 HPR1 AIR2 SAD1 PRP16 PRP40 RPO21 PRP39 CUS1 HEK2 TIF4632 BUR2 SEN1 SNU71 ESP1 YHS7 PRP22 NAM8
YRA2 DHH1 SME1 PAB1 NRD1 ISW1 PRP46 CDC33 GIS2 HTA1 CWC2 SNP1 YHC1 DED1 SMD3 TMA46 SYF1 LEA1 NHP6B NUP1 STO1 PRP5 SMD2 SMX3 LUC7
SRO9 PRP42 CDC40 SMX2 MUD2 MLP2 PRP2 MSL5 SNT309 YRA1 PRP9 SPT16 SAC3 SRP1 RPC82 RPD3 RSE1 SNU56 BRR1 URB2 THP2 CTK1 SBP1 SMD1 MTR2
MUD1 PAF1 RSC4 HOG1 RPB3 PUB1 SMB1 TIF4631 SGV1 RPS22A NAB3 CFT1 MOT1 SNU66 SPT15 CHD1 PRP19 NPL3 THO2 CBC2 YJU2 PRP8 CBF5 UBR2 BRR2
CET1 PRP45 BUL2 CLP1
